# negative regulation of hypoxia-induced intrinsic apoptotic signaling pathway

Organism: Macaca mulatta
Source: Gene Ontology annotations
Aspect: biological process
Evidence codes: IBA biological aspect of ancestor; IEA electronic annotation

Any process that stops, prevents or reduces the frequency, rate or extent of hypoxia-induced intrinsic apoptotic signaling pathway.

Genes annotated directly (3):
- PINK1 (PTEN induced kinase 1): involved in, IEA
- TMBIM6 (transmembrane BAX inhibitor motif containing 6): involved in, IEA
- HYOU1 (hypoxia up-regulated 1): involved in, IBA; IEA

Identifier: GO:1903298
Synonyms: down regulation of intrinsic apoptotic signaling pathway in response to hypoxia; down-regulation of intrinsic apoptotic signaling pathway in response to hypoxia; downregulation of intrinsic apoptotic signaling pathway in response to hypoxia; negative regulation of hypoxic stress-induced intrinsic apoptotic signaling pathway; negative regulation of intrinsic apoptotic signaling pathway in response to hypoxia
Parent terms: is a negative regulation of cellular response to hypoxia; is a regulation of hypoxia-induced intrinsic apoptotic signaling pathway; is a negative regulation of intrinsic apoptotic signaling pathway
Regulates: negatively regulates intrinsic apoptotic signaling pathway in response to hypoxia
